Organism: Xenopus laevis
Source: Xenbase phenotype annotations

Genes whose perturbation gives this phenotype (4):
- fermt2.L (FERM domain containing kindlin 2 L homeolog): morpholino injection PMID:33999995
- fermt2.S (FERM domain containing kindlin 2 S homeolog): morpholino injection PMID:33999995
- ihh.L (indian hedgehog L homeolog): morpholino injection PMID:22309705
- ihh.S (indian hedgehog S homeolog): morpholino injection PMID:22309705

Phenotype: decreased size of the ceratobranchial IV
An abnormal reduction in the size of the ceratobranchial IV.
Identifier: XPO:0103330
Synonyms: abnormally small ceratobranchial IV
